# lipid catabolic process

Organism: Rattus norvegicus
Source: Gene Ontology annotations
Aspect: biological process
Evidence codes: IBA biological aspect of ancestor; IDA direct assay; IEA electronic annotation; IMP mutant phenotype; ISO sequence orthology; ISS sequence or structural similarity; TAS traceable author statement

The chemical reactions and pathways resulting in the breakdown of lipids, compounds soluble in an organic solvent but not, or sparingly, in an aqueous solvent.

Genes annotated directly (19):
- Plaat3 (phospholipase A and acyltransferase 3): involved in, ISS; ISO
- Pnpla2 (patatin like domain 2, triacylglycerol lipase): acts upstream of or within, ISO | involved in, IEA
- Liph (lipase H): involved in, IBA; IEA; ISO
- Smpdl3b (sphingomyelin phosphodiesterase, acid-like 3B): involved in, ISO
- Ppt1 (palmitoyl-protein thioesterase 1): involved in, ISO; ISS PMID:8895569
- Lipi (lipase I): involved in, IBA; IEA; ISO
- Pla1a (phospholipase A1 member A): involved in, IBA
- Abhd15 (abhydrolase domain containing 15): involved in, ISO
- Sirt2 (sirtuin 2): involved in, ISS; ISO
- Adora1 (adenosine A1 receptor): involved in, IMP PMID:19093734
- Lipe (lipase E, hormone sensitive type): involved in, TAS PMID:15654127; IEA; ISS; ISO
- Apoa4 (apolipoprotein A4): involved in, IEA; ISO
- Pla2g2a (phospholipase A2 group IIA): involved in, TAS PMID:12188923; IEA
- Plin1 (perilipin 1): acts upstream of or within, ISO | involved in, IBA
- Pla2g1b (phospholipase A2 group IB): involved in, IEA; ISO
- Acadl (acyl-CoA dehydrogenase, long chain): involved in, ISO
- Cyp1b1 (cytochrome P450, family 1, subfamily b, polypeptide 1): involved in, ISS; ISO
- Mgst2 (microsomal glutathione S-transferase 2): involved in, IEA; ISO
- Lpl (lipoprotein lipase): involved in, IDA PMID:12551943; IEA

Genes annotated directly: involved in, IEA (34):
Clps Clpsl2 Ddhd2 Lrcol1 Nudt19 Oc90 Pla2g10 Pla2g12a Pla2g12b Pla2g2c Pla2g2d Pla2g2e Pla2g2f Pla2g4b Pla2g4c Pla2g4d Pla2g4e Pla2g4f Pla2g5 Plcb1 Plcb2 Plcb3 Plcb4 Plcd3 Plch1
Plch2 Plcl2 Plcxd2 Plcxd3 Pnpla1 Pnpla3 Pnpla4 Pnpla5 Pnpla6

Genes annotated directly: acts upstream of or within, ISO (12):
- Sco1 (synthesis of cytochrome C oxidase 1)
- Ces1d (carboxylesterase 1D)
- Cp (ceruloplasmin)
- Naglu (N-acetyl-alpha-glucosaminidase)
- Apob (apolipoprotein B)
- Irs1 (insulin receptor substrate 1)
- Tbl1xr1 (TBL1X/Y related 1)
- Zpbp2 (zona pellucida binding protein 2)
- Hint2 (histidine triad nucleotide binding protein 2)
- Ins2 (insulin 2)
- Fabp1 (fatty acid binding protein 1)
- Blvrb (biliverdin reductase B)

Further genes annotated to more specific terms (215):
Aadac, Abcd1, Abcd2, Abcd3, Abhd1, Abhd12, Abhd12b, Abhd16a, Abhd16b, Abhd2, Abhd3, Abhd6, Acaa1a, Acaa1b, Acaa2, Acad10, Acad11, Acad8, Acadm, Acads, Acadsb, Acadvl, Acat1, Acat2, Acer1,
Acer2, Acer3, Acot2, Acot7, Acot8, Acox1, Acox2, Acox3, Acoxl, Adhfe1, Adipoq, Adtrp, Aig1, Akr1b10, Akr1b15, Akr1c14, Akr1c3, Akr1d1, Aldh1l2, Angptl3, Aoah, Apoa2, Apoa5, Apoc3, Apoe,
Arsa, Asah1, Asah2, Auh, Bco1, Bco2, Bdh2, Bmp8a, Bmp8b, Bscl2, Cbr1, Cbr1l1, Cbr1l2, Cel, Ces1a, Ces1c, Ces1dl1, Ces1e, Ces1f, Cesl1, Cps1, Cpt1a, Cpt1b, Cpt2, Crat,
Crot, Cyp19a1, Cyp1a1, Cyp1a2, Cyp24a1, Cyp26a1, Cyp26b1, Cyp26c1, Cyp27a1, Cyp27b1, Cyp2w1, Cyp39a1, Cyp3a2, Cyp46a1, Cyp4f1, Cyp4f18, Cyp4f4, Cyp4f40, Cyp7a1, Dagla, Daglb, Decr1, Decr2, Dgkd, Dpep1,
Dpep2, Ech1, Echdc1, Echdc2, Echs1, Eci1, Eci2, Ehhadh, Enpp2, Etfa, Etfb, Etfdh, Etnppl, Faah, Fabp3, Fabp4, Fgf23, Fitm2, Galc, Gba1, Gba2, Gba3, Gcdh, Gdpd1, Gdpd3,
Gla, Glb1, Gm2a, Gpcpd1, Gpihbp1, Hacl1, Hacl2, Hadh, Hadha, Hadhb, Hao1, Hexa, Hexb, Hpgd, Hsd11b1, Hsd17b10, Hsd17b11, Hsd17b4, Hsd17b6, Hsd3b7, Inpp5f, Ivd, Lct, Lep, Lipc,
Lipg, Lpin1, Lpin2, Lypla2, Mgll, Mmut, Mtln, Naga, Neu1, Neu2, Neu3, Neu4, Nudt7, Nudt8, Oxct1, Oxct2a, Oxct2b, Pcca, Pccb, Pemt, Pex13, Pex2, Pex5, Pex7, Phyh,
Pla2g15, Pla2g4a, Pla2g6, Pla2g7, Plb1, Plcg1, Plcg2, Pld1, Pld2, Plpp1, Plpp6, Pnlip, Pnliprp1, Pnliprp2, Pnpla7, Pnpla8, Ppara, Ppard, Prdx6, Psap, Scarb1, Scp2, Sesn2, Sgpl1, Slc25a17,
Slc27a2, Slc27a4, Smpd1, Smpd2, Smpd3, Smpd4, Smpd5, Spp1, Srd5a1, Srd5a2, Sult1e1, Synj1, Ugt1a7c, Vps54, Ywhah

Identifier: GO:0016042
Synonyms: lipid breakdown; lipid catabolism; lipid degradation; lipolysis
Parent terms: is a lipid metabolic process; is a catabolic process
Child terms with annotated genes: steroid catabolic process (30); isoprenoid catabolic process (10); fatty acid catabolic process (90); lipopolysaccharide catabolic process (1); phospholipid catabolic process (49); glycolipid catabolic process (18); sphingolipid catabolic process (32); intestinal lipid catabolic process (1); glycerolipid catabolic process (57); cytosolic lipolysis (2); fatty acid derivative catabolic process (30)
